negative regulation of G protein-coupled receptor signaling pathway
Arabidopsis thaliana, Gene Ontology annotations

Any process that stops, prevents, or reduces the frequency, rate or extent of G protein-coupled receptor signaling pathway.

Identifier: GO:0045744
Synonyms: down regulation of G-protein coupled receptor protein signaling pathway; down-regulation of G-protein coupled receptor protein signaling pathway; downregulation of G-protein coupled receptor protein signaling pathway; negative regulation of G protein coupled receptor protein signaling pathway; negative regulation of G protein coupled receptor protein signalling pathway; negative regulation of G-protein coupled receptor protein signaling pathway
Parent terms: is a regulation of G protein-coupled receptor signaling pathway; is a negative regulation of signal transduction
Regulates: negatively regulates G protein-coupled receptor signaling pathway
Aspect: biological process
Evidence codes: IBA biological aspect of ancestor

Genes annotated directly (1):
- RGS1 (REGULATOR OF G-PROTEIN SIGNALING 1): involved in, IBA
